Organism: Homo sapiens
Source: Harmonizome dataset GeneRIF Biological Term Annotations
Set type: biological term
Association: gene-biological term associations from literature-supported statements describing functions of genes
Measurement: association by literature curation

Genes (35):
- CHRNA7 (cholinergic receptor nicotinic alpha 7 subunit)
- CLECL1 (C-type lectin like 1)
- CXADR (CXADR cell adhesion molecule)
- EGFR (epidermal growth factor receptor)
- F10 (coagulation factor X)
- F2R (coagulation factor II thrombin receptor)
- F3 (coagulation factor III, tissue factor)
- F7 (coagulation factor VII)
- FGF2 (fibroblast growth factor 2)
- GCG (glucagon)
- H3-4 (H3.4 histone, cluster member)
- HGF (hepatocyte growth factor)
- HIF1A (hypoxia inducible factor 1 subunit alpha)
- HOXA1 (homeobox A1)
- IL1B (interleukin 1 beta)
- IL6 (interleukin 6)
- ITGB1 (integrin subunit beta 1)
- ITGB3 (integrin subunit beta 3)
- MAPK1 (mitogen-activated protein kinase 1)
- MAPK14 (mitogen-activated protein kinase 14)
- MAPK3 (mitogen-activated protein kinase 3)
- MC4R (melanocortin 4 receptor)
- MET (MET proto-oncogene, receptor tyrosine kinase)
- MIR198 (microRNA 198)
- NFKB1 (nuclear factor kappa B subunit 1)
- PRKCE (protein kinase C epsilon)
- PROCR (protein C receptor)
- RPTOR (regulatory associated protein of MTOR complex 1)
- SFTPA1 (surfactant protein A1)
- SLC2A5 (solute carrier family 2 member 5)
- STAT5B (signal transducer and activator of transcription 5B)
- TGFB1 (transforming growth factor beta 1)
- THRA (thyroid hormone receptor alpha)
- TNF (tumor necrosis factor)
- VEGFA (vascular endothelial growth factor A)

Set: p4442
